# regulation of DNA metabolic process

Organism: Canis lupus familiaris
Source: Gene Ontology annotations
Aspect: biological process
Evidence codes: IEA electronic annotation

Any process that modulates the frequency, rate or extent of the chemical reactions and pathways involving DNA.

Genes annotated directly: involved in, IEA (4):
ACTR5 ACTR8 NFRKB STN1

Further genes annotated to more specific terms (234):
A0A8I3N6F7 A0A8I3ND75 A0A8I3NG29 A0A8I3NNQ0 A0A8I3PMJ3 A0A8I3PNY9 ABL1 ABRAXAS1 ACD ACTL6A ANKRD1 ANKRD17 ATAD5 ATM ATR AUNIP AXIN2 BABAM1 BABAM2 BAZ1A BLM BRCA1 BRD8 BRPF3 C11orf54
CCDC117 CCNA2 CDC7 CDK9 CDKN1A CDT1 CEBPG CGAS CHRAC1 CIDEA CREBBP CTC1 CYREN DACH1 DBF4B DEK DFFA DHX36 DHX9 DMAP1 DNA2 DYNLL1 DYRK1A E2F7 E2F8
EGFR EHMT2 ENDOG ENPP7 EP300 EP400 EPC2 ERCC1 ERCC2 ERCC4 EREG ESCO1 ESCO2 EXOSC10 EYA1 EYA2 EYA3 EYA4 FAF1 FANCB FBH1 FBXO4 FBXO5 FGF10 FIGNL1
FIRRM FOXM1 FUNDC2 GMNC GMNN GNL3 GNL3L GTPBP4 H1-0 H1-3 H1-4 H1-5 HDAC10 HDAC8 HDGFL2 HELB HGF HMCES HMGB1 IL4 IL6 ING3 ING5 INO80 INO80B
INO80C INO80D INO80E KAT7 KLHL15 KMT5B KMT5C LIG3 LOC100686099 LOC100688177 LOC119868036 LOC119877539 LOC491791 LOC610150 MAD2L2 MAGEF1 MBTD1 MCIDAS MCRS1 METTL4 MGMT MLH1 MORF4L2 MPV17 MRE11
MRGBP MSH2 MSH3 MSH6 MYC NABP2 NAT10 NIBAN2 NPAS2 NPM2 NUGGC OBI1 OOEP ORC3 OTUB1 OTUB2 PARP1 PARP3 PARPBP PAXIP1 PCNA PDGFB PDGFRB PELI1 PIF1
PLK1 PNKP POLQ POT1 PPP1R10 PPP4C PPP4R2 PPP4R3A PPP4R3B PRKCD PRKCG PRKD2 PRKDC PRMT1 RAD17 RAD50 RAD51 RADX RBBP6 RIF1 RIOX1 RMI2 RNF168 RNF169 RPS3
RTEL1 RUVBL1 RUVBL2 SENP3 SETD2 SETD7 SGF29 SHLD1 SHLD2 SIRT6 SKP2 SLF1 SLF2 SLX1A SLX4 SMARCAD1 SMC3 SMCHD1 SMG5 SPIRE1 SPIRE2 SSBP1 SUPT6H TEN1 TERF1
TERF2 TERF2IP TEX15 TFPT TFRC TGFB1 TICRR TIMELESS TINF2 TIPIN TMEM161A TNFSF13 TNKS TNKS2 TP53BP1 TRIM28 TWIST1 UBQLN4 UIMC1 UPF1 USP1 USP37 VPS72 WAPL WRAP53
WRN WRNIP1 XRCC1 XRCC5 YLPM1 YY1 ZCWPW1 ZNF365 ZNF467

Identifier: GO:0051052
Synonyms: regulation of DNA metabolism
Parent terms: is a regulation of nucleobase-containing compound metabolic process; is a regulation of macromolecule metabolic process
Regulates: regulates DNA metabolic process
Child terms with annotated genes: regulation of DNA recombination (79); regulation of DNA replication (65); regulation of DNA repair (122); regulation of telomere maintenance (46); negative regulation of DNA metabolic process (77); positive regulation of DNA metabolic process (125); regulation of DNA strand elongation (12); regulation of strand invasion (1); regulation of DNA strand resection involved in replication fork processing (2); regulation of mitochondrial DNA metabolic process (5); regulation of DNA catabolic process (3); regulation of DNA double-strand break processing (1); regulation of DNA biosynthetic process (23)
